Organism: Caenorhabditis elegans
Source: WormEnrichr library GO Biological Process GeneRIF Predicted zscore
Set type: genes predicted for the term from their co-expression with genes already linked to it

Genes (200):
marc-5, nhr-19, gon-2, unc-43, aakg-1, F26A3.4, dop-5, mgl-3, nca-2, egl-8, mdt-15, jph-1, ser-3, tent-5, gbb-1, tax-6, unc-10, T19D12.2, crh-1, Y53F4B.12, daf-5, dgk-5, mpz-1, dbd-17, unc-13,
unc-49, qui-1, mef-2, ztf-17, plc-1, kin-29, nep-21, spsb-1, F49E2.5, rgs-4, lgc-50, dlk-1, saeg-1, unc-31, gar-2, hlh-11, unc-16, ncx-2, ptr-12, akap-1, Y105C5A.15, Y54G2A.11, F26F12.3, mca-2, T04C9.1,
nhr-173, hif-1, hlh-30, frm-1, F21D12.3, nhr-5, daf-4, unc-103, mgl-2, unc-36, prk-1, unc-73, fbxl-1, egl-10, camt-1, pitp-1, ncx-4, ZK470.2, H10E21.5, nep-26, F46G10.2, egl-19, K02A6.3, K05F1.6, mml-1,
C26D10.6, lec-3, catp-7, ilcr-1, DH11.5, T12A7.2, xbx-5, cca-1, pef-1, C34F6.10, olrn-1, spv-1, let-23, snf-3, unc-80, F32B5.7, nhr-88, T12D8.9, Y70G10A.3, ndnf-1, ras-1, rgs-6, W06H8.6, crim-1, klu-2,
Y66D12A.24, dkf-2, ptp-3, bam-2, tpa-1, ace-2, lin-59, kpc-1, ampd-1, rig-6, trp-2, tom-1, C44H9.5, F37A8.5, azin-1, M02E1.1, F32B5.6, kcc-2, rskn-2, pde-6, rbf-1, lpr-2, Y43E12A.2, tps-1, ccch-1,
mak-1, F28C1.3, pde-3, ckr-2, T01E8.1, Y71G10AR.4, wdfy-3, klu-1, shl-1, ist-1, T13H5.1, unc-68, ifbp-1, pkc-1, nep-11, unc-82, pdfr-1, madf-9, avr-14, trk-1, unc-2, dmsr-1, gfrl-1, klp-4, ncr-1,
hda-4, sma-10, seb-3, unc-9, dmsr-8, kin-1, acr-5, pde-4, aat-5, mnk-1, sem-4, snt-4, clip-1, lin-14, rbc-1, sipa-1, egl-4, nhr-1, T10B10.4, ceh-18, abts-3, tat-2, scpl-1, gpcp-1, unk-1,
acy-3, atln-2, aakg-4, K03A11.5, C33E10.4, gap-1, lpin-1, dapk-1, pho-4, nhr-97, let-756, pde-1, mca-3, gcy-28, nrx-1, Y15E3A.4, egl-44, acs-17, F07H5.4, sma-9, ckk-1, kin-2, par-1, lim-9, C34B4.2

Set: citrate transport (GO:0015746)
